Compounds and their targets, DGIdb
Organism: Homo sapiens

L6H21: LY96 (inhibitor; GuideToPharmacology)
Alkynyl-substituted pyrimidinyl-pyrrole derivative 1: LYN (TTD)
TOLIMIDONE: LYN (modulator, positive modulator; ChEMBL, GuideToPharmacology)
HYALURONATE SODIUM: LYVE1 (TTD)
ONTAMALIMAB: MADCAM1 (inhibitor; ChEMBL, TTD)
GSK-249320: MAG (inhibitor; ChEMBL)
REFANEZUMAB: MAG (inhibitor; ChEMBL, TTD)
CAR-T cells targeting MAGE-A1: MAGEA1 (TTD)
MAGE-12 PEPTIDE VACCINE (EMULSIFIED INMONTANIDE ISA-51): MAGEA12 (vaccine; TALC)
AUTOLOGOUS MAGE-A3/A6-SPECIFIC TCR GENE-ENGINEERED LYMPHOCYTES KITE-718: MAGEA3 (TTD)
ASTUPROTIMUT-R: MAGEA3 (vaccine; ChEMBL, TALC, TTD, TdgClinicalTrial)
BIROPEPIMUT-S: MAGEA3 (vaccine; ChEMBL, TTD)
CAR-T cells targeting MAGE-A4: MAGEA4 (TTD)
SKL-NP: MALAT1 (TTD)
PECAZINE: MALT1 (inhibitor; GuideToPharmacology)
JNJ-67856633: MALT1 (inhibitor; GuideToPharmacology)
COMPOUND 20C [PMID: 34181850]: MALT1 (inhibitor; GuideToPharmacology)
SAFIMALTIB: MALT1 (inhibitor; GuideToPharmacology); JAK2 (inhibitor; GuideToPharmacology)
M-0011: MAN2C1 (TTD)
1-PHENETHYLPIPERIDINE: MAOA (DTC)
5-(2-PHENYLETHYL)ISATIN: MAOA (DTC); MAOB (DTC)
8-[3-(TRIFLUOROMETHYL)PHENOXYMETHYL]CAFFEINE: MAOA (DTC); MAOB (DTC)
8-[(3-TRIFLUOROMETHYL)BENZYLOXY]CAFFEINE: MAOA (DTC); MAOB (DTC)
8-(3-BROMOPHENOXYMETHYL)CAFFEINE: MAOA (DTC); MAOB (DTC)
PMID29324067-Compound-25: MAOA (TTD)
CHF-3381: MAOA (TTD)
GypensapogeninA: MAOA (TTD)
GypensapogeninB: MAOA (TTD)
IncarviatoneA: MAOA (TTD)
PMID25399762-Compound-Figure1-Neonectrolide A: MAOA (TTD)
PMID25399762-Compound-Figure3-Lycojaponicumin A: MAOA (TTD)
Schiff base compound 1: MAOA (TTD)
AphanamgrandiolA: MAOA (TTD)
PhyllanthoidA: MAOA (TTD)
PMID25399762-Compound-Figure1-Chukrasone A: MAOA (TTD)
PMID25399762-Compound-Figure2-Artoxanthochromane: MAOA (TTD)
PMID25399762-Compound-Figure3-Lycojaponicumin B: MAOA (TTD)
PMID25399762-Compound-Table 5-8: MAOA (TTD)
Tacrine-coumarin hybrid derivative 1: MAOA (TTD)
HouttuynoidA: MAOA (TTD)
